Organism: Homo sapiens
Source: Gene Ontology annotations
Aspect: biological process
Evidence codes: IDA direct assay; IMP mutant phenotype

Genes annotated directly (4):
- LILRB4 (leukocyte immunoglobulin like receptor B4): involved in, IMP (occurs in myeloid dendritic cell, human) PMID:19380766
- MIR34A (microRNA 34a): involved in, IDA PMID:33229509
- OAS1 (2'-5'-oligoadenylate synthetase 1): involved in, IMP (occurs in macrophage; part of defense response to virus; part of toll-like receptor 3 signaling pathway; occurs in macrophage; part of defense response to virus) PMID:30078389
- OAS3 (2'-5'-oligoadenylate synthetase 3): involved in, IMP (occurs in macrophage; part of defense response to virus; part of MDA-5 signaling pathway; occurs in macrophage; part of defense response to virus) PMID:30078389

GO term: negative regulation of IP-10 production
Any process that stops, prevents, or reduces the frequency, rate, or extent of production of IP-10.
Identifier: GO:0071659
Synonyms: negative regulation of chemokine (C-C motif) ligand 10 production; negative regulation of CXCL10 production
Parent terms: is a negative regulation of chemokine production; is a regulation of IP-10 production
Regulates: negatively regulates IP-10 production
